# SP5 (Sp5 transcription factor) (part 4 of 8)

Organism: Homo sapiens
Source: GTRD 20.06
Method: at least one ChIP-seq meta-cluster of the factor in the promoter, -1000 to +100 bp from the transcription start site

Bound genes, continued:
ENSG00000276784, ENSG00000276873, ENSG00000276919, ENSG00000276945, ENSG00000276958, ENSG00000276991, ENSG00000277013, ENSG00000277072, ENSG00000277108, ENSG00000277142, ENSG00000277227, ENSG00000277269, ENSG00000277288, ENSG00000277427, ENSG00000277444, ENSG00000277460, ENSG00000277502, ENSG00000277511, ENSG00000277524, ENSG00000277563, ENSG00000277599, ENSG00000277602, ENSG00000277694, ENSG00000277718, ENSG00000277782,
ENSG00000277826, ENSG00000277828, ENSG00000277830, ENSG00000277922, ENSG00000277971, ENSG00000278013, ENSG00000278020, ENSG00000278039, ENSG00000278050, ENSG00000278144, ENSG00000278151, ENSG00000278234, ENSG00000278330, ENSG00000278334, ENSG00000278400, ENSG00000278404, ENSG00000278589, ENSG00000278655, ENSG00000278665, ENSG00000278694, ENSG00000278725, ENSG00000278822, ENSG00000278860, ENSG00000278864, ENSG00000278887,
ENSG00000278905, ENSG00000278922, ENSG00000278934, ENSG00000278941, ENSG00000278952, ENSG00000278953, ENSG00000278965, ENSG00000278966, ENSG00000278973, ENSG00000278977, ENSG00000278982, ENSG00000278986, ENSG00000278990, ENSG00000278997, ENSG00000279010, ENSG00000279017, ENSG00000279029, ENSG00000279041, ENSG00000279063, ENSG00000279066, ENSG00000279069, ENSG00000279086, ENSG00000279093, ENSG00000279114, ENSG00000279119,
ENSG00000279126, ENSG00000279136, ENSG00000279140, ENSG00000279152, ENSG00000279161, ENSG00000279174, ENSG00000279198, ENSG00000279201, ENSG00000279212, ENSG00000279227, ENSG00000279237, ENSG00000279250, ENSG00000279257, ENSG00000279259, ENSG00000279271, ENSG00000279283, ENSG00000279306, ENSG00000279315, ENSG00000279329, ENSG00000279334, ENSG00000279336, ENSG00000279362, ENSG00000279363, ENSG00000279369, ENSG00000279406,
ENSG00000279407, ENSG00000279423, ENSG00000279426, ENSG00000279430, ENSG00000279444, ENSG00000279446, ENSG00000279455, ENSG00000279471, ENSG00000279472, ENSG00000279488, ENSG00000279491, ENSG00000279526, ENSG00000279533, ENSG00000279539, ENSG00000279546, ENSG00000279549, ENSG00000279569, ENSG00000279572, ENSG00000279583, ENSG00000279584, ENSG00000279590, ENSG00000279593, ENSG00000279601, ENSG00000279602, ENSG00000279604,
ENSG00000279609, ENSG00000279613, ENSG00000279617, ENSG00000279650, ENSG00000279673, ENSG00000279677, ENSG00000279686, ENSG00000279689, ENSG00000279691, ENSG00000279692, ENSG00000279711, ENSG00000279716, ENSG00000279725, ENSG00000279742, ENSG00000279744, ENSG00000279753, ENSG00000279771, ENSG00000279781, ENSG00000279796, ENSG00000279799, ENSG00000279806, ENSG00000279809, ENSG00000279811, ENSG00000279827, ENSG00000279833,
ENSG00000279837, ENSG00000279840, ENSG00000279846, ENSG00000279859, ENSG00000279865, ENSG00000279880, ENSG00000279884, ENSG00000279886, ENSG00000279901, ENSG00000279940, ENSG00000279956, ENSG00000279965, ENSG00000279977, ENSG00000279986, ENSG00000279988, ENSG00000280003, ENSG00000280004, ENSG00000280014, ENSG00000280022, ENSG00000280028, ENSG00000280032, ENSG00000280040, ENSG00000280042, ENSG00000280050, ENSG00000280053,
ENSG00000280079, ENSG00000280087, ENSG00000280117, ENSG00000280129, ENSG00000280132, ENSG00000280151, ENSG00000280152, ENSG00000280155, ENSG00000280160, ENSG00000280161, ENSG00000280163, ENSG00000280178, ENSG00000280186, ENSG00000280187, ENSG00000280194, ENSG00000280212, ENSG00000280229, ENSG00000280233, ENSG00000280247, ENSG00000280270, ENSG00000280276, ENSG00000280277, ENSG00000280302, ENSG00000280303, ENSG00000280304,
ENSG00000280308, ENSG00000280309, ENSG00000280310, ENSG00000280311, ENSG00000280323, ENSG00000280331, ENSG00000280334, ENSG00000280359, ENSG00000280367, ENSG00000280381, ENSG00000280394, ENSG00000280412, ENSG00000280414, ENSG00000280416, ENSG00000280417, ENSG00000280426, ENSG00000280435, ENSG00000280440, ENSG00000280444, ENSG00000280485, ENSG00000280494, ENSG00000280530, ENSG00000280571, ENSG00000280603, ENSG00000280607,
ENSG00000280671, ENSG00000280675, ENSG00000280717, ENSG00000280734, ENSG00000280850, ENSG00000280893, ENSG00000280968, ENSG00000280987, ENSG00000280991, ENSG00000281010, ENSG00000281079, ENSG00000281126, ENSG00000281162, ENSG00000281273, ENSG00000281311, ENSG00000281348, ENSG00000281501, ENSG00000281571, ENSG00000281641, ENSG00000281881, ENSG00000281883, ENSG00000281938, ENSG00000282033, ENSG00000282097, ENSG00000282111,
ENSG00000282206, ENSG00000282278, ENSG00000282381, ENSG00000282413, ENSG00000282501, ENSG00000282527, ENSG00000282682, ENSG00000282728, ENSG00000282804, ENSG00000282827, ENSG00000282836, ENSG00000282840, ENSG00000282933, ENSG00000282988, ENSG00000282996, ENSG00000283064, ENSG00000283084, ENSG00000283108, ENSG00000283138, ENSG00000283143, ENSG00000283151, ENSG00000283189, ENSG00000283196, ENSG00000283201, ENSG00000283208,
ENSG00000283219, ENSG00000283224, ENSG00000283233, ENSG00000283234, ENSG00000283251, ENSG00000283263, ENSG00000283270, ENSG00000283299, ENSG00000283321, ENSG00000283332, ENSG00000283352, ENSG00000283356, ENSG00000283390, ENSG00000283411, ENSG00000283430, ENSG00000283479, ENSG00000283495, ENSG00000283525, ENSG00000283528, ENSG00000283529, ENSG00000283549, ENSG00000283563, ENSG00000283580, ENSG00000283590, ENSG00000283602,
ENSG00000283618, ENSG00000283619, ENSG00000283625, ENSG00000283635, ENSG00000283663, ENTPD1, ENTPD1-AS1, ENTPD2, ENTPD3, ENTPD3-AS1, ENTPD4, ENTPD5, ENTPD6, ENTPD7, ENTPD8, ENTR1, ENTREP2, ENTREP3, ENY2, EOGT, EOLA1, EOLA1-DT, EOLA2, EOLA2-DT, EP300,
EP300-AS1, EP400, EP400P1, EPAS1, EPB41, EPB41L1, EPB41L2, EPB41L3, EPB41L4A, EPB41L4A-DT, EPB41L4B, EPB41L5, EPB42, EPC1, EPC1-AS1, EPC2, EPCAM, EPCIP-AS1, EPDR1, EPG5, EPHA1, EPHA1-AS1, EPHA10, EPHA2, EPHA4,
EPHA5, EPHA5-AS1, EPHA7, EPHB1, EPHB2, EPHB3, EPHB4, EPHB6, EPHX1, EPHX2, EPHX3, EPM2A, EPM2A-DT, EPM2AIP1, EPN1, EPN3, EPO, EPOR, EPPK1, EPRS1, EPS15, EPS15-AS1, EPS15L1, EPS8, EPS8L1,
EPS8L2, EPS8L3, EPSTI1, EPX, ERAL1, ERAP1, ERBB2, ERBB3, ERBIN, ERC1, ERCC1, ERCC2, ERCC3, ERCC4, ERCC5, ERCC6, ERCC6L, ERCC6L2, ERCC6L2-AS1, ERCC8, EREG, ERF, ERFE, ERFL, ERG,
ERG28, ERGIC1, ERGIC2, ERGIC3, ERH, ERI1, ERI2, ERI3, ERI3-IT1, ERICH1, ERICH5, ERICH6, ERICH6-AS1, ERICH6B, ERLEC1, ERLIN1, ERLIN2, ERMAP, ERMARD, ERMP1, ERN1, ERO1B, ERP29, ERP44, ERRFI1,
ERVK3-1, ERVMER34-1, ESAM, ESAM-AS1, ESCO1, ESCO2, ESD, ESF1, ESPL1, ESPN, ESPNL, ESR1, ESR2, ESRP1, ESRP2, ESRRA, ESRRB, ESRRG, ESYT1, ESYT2, ESYT3, ETAA1, ETF1, ETFA, ETFB,
ETFBKMT, ETFDH, ETFRF1, ETHE1, ETNK1, ETNK1-DT, ETNK2, ETNPPL, ETS1, ETS2, ETV1, ETV2, ETV3, ETV4, ETV5, ETV6, ETV7, EVA1A, EVA1B, EVA1C, EVC, EVI5, EVI5L, EVL, EVPL,
EVX1, EVX1-AS, EWSAT1, EWSR1, EXD1, EXD2, EXD3, EXO1, EXO5, EXOC1, EXOC2, EXOC3, EXOC3L1, EXOC3L2, EXOC3L4, EXOC4, EXOC5, EXOC6, EXOC6B, EXOC7, EXOC8, EXOG, EXOSC1, EXOSC10, EXOSC2,
EXOSC3, EXOSC5, EXOSC6, EXOSC7, EXOSC8, EXOSC9, EXPH5, EXT2, EXTL1, EXTL2, EXTL3, EXTL3-AS1, EYA1, EYA2, EYA3, EZH1, EZH2, EZR, F10, F11, F11R, F12, F2, F2R, F2RL1,
F3, F5, F7, F8, FA2H, FAABTP, FAAH, FAAH2, FAAP100, FAAP20, FAAP24, FABP1, FABP2, FABP3, FABP5, FABP5P3, FABP6, FADD, FADS1, FADS2, FADS3, FADS6, FAF1, FAF2, FAH,
FAHD2A, FAIM, FAIM2, FALEC, FAM107A, FAM107B, FAM110A, FAM110B, FAM110C, FAM110D, FAM111B, FAM114A1, FAM114A2, FAM117A, FAM117B, FAM120A, FAM120AOS, FAM120B, FAM120C, FAM124A, FAM124B, FAM131A, FAM131B, FAM131B-AS2, FAM131C,
FAM133B, FAM135A, FAM135B, FAM13A, FAM13B, FAM149A, FAM149B1, FAM151B, FAM151B-DT, FAM153CP, FAM161A, FAM161B, FAM162A, FAM162B, FAM167A, FAM168A, FAM168B, FAM169A, FAM169BP, FAM171A1, FAM171A2, FAM171B, FAM174B, FAM174C, FAM177B,
FAM178B, FAM181A, FAM181A-AS1, FAM181B, FAM184A, FAM185A, FAM186A, FAM187A, FAM193A, FAM199X, FAM204A, FAM204CP, FAM209B, FAM20A, FAM20B, FAM20C, FAM216A, FAM217A, FAM217B, FAM218A, FAM219A, FAM219B, FAM21EP, FAM220A, FAM221B,
FAM222A, FAM222A-AS1, FAM222B, FAM227A, FAM227B, FAM228A, FAM228B, FAM234A, FAM237B, FAM241A, FAM241B, FAM247B, FAM24B, FAM30A, FAM32A, FAM3A, FAM3B, FAM3C, FAM3D, FAM43A, FAM43B, FAM47E, FAM47E-STBD1, FAM50A, FAM50B,
FAM53A, FAM53B, FAM76A, FAM76B, FAM78B, FAM81A, FAM86B1, FAM86B2, FAM86B3P, FAM86C1P, FAM86C2P, FAM86DP, FAM86EP, FAM86FP, FAM86GP, FAM86HP, FAM86JP, FAM86KP, FAM86MP, FAM89A, FAM8A1, FAM91A1, FAM99B, FAM9B, FAN1,
FANCA, FANCB, FANCD2, FANCD2OS, FANCE, FANCG, FANCI, FANCL, FANK1, FAR2, FARP1, FARP2, FARS2, FARSA, FARSB, FAS, FASN, FASTK, FASTKD1, FASTKD2, FASTKD3, FASTKD4, FASTKD5, FAT1, FAU,
FAUP4, FAXC, FAXDC2, FBF1, FBH1, FBL, FBLIM1, FBLL1, FBLN1, FBLN2, FBLN5, FBN1, FBN1-DT, FBN3, FBP1, FBRS, FBRSL1, FBXL12, FBXL13, FBXL14, FBXL15, FBXL16, FBXL17, FBXL18, FBXL19,
FBXL19-AS1, FBXL2, FBXL20, FBXL3, FBXL4, FBXL5, FBXL6, FBXL7, FBXL8, FBXL9P, FBXO10, FBXO11, FBXO15, FBXO17, FBXO2, FBXO21, FBXO22, FBXO24, FBXO25, FBXO27, FBXO28, FBXO3, FBXO30, FBXO31, FBXO32,
FBXO33, FBXO34, FBXO34-AS1, FBXO36, FBXO38, FBXO4, FBXO41, FBXO42, FBXO43, FBXO44, FBXO45, FBXO46, FBXO47, FBXO48, FBXO5, FBXO6, FBXO7, FBXO8, FBXO9, FBXW11, FBXW11P1, FBXW2, FBXW4, FBXW4P1, FBXW5,
FBXW7, FBXW8, FCF1, FCGR2A, FCGRT, FCHO1, FCHO2, FCHSD1, FCHSD2, FCMR, FCN3, FDFT1, FDPS, FDX1, FDX2, FDXACB1, FDXR, FECH, FEM1B, FEM1C, FENDRR, FER, FER1L4, FER1L5, FER1L6-AS1,
FERD3L, FERMT1, FERMT2, FERMT3, FERRY3, FES, FEV, FEZ2, FEZF1, FEZF1-AS1, FFAR1, FFAR4, FGA, FGD1, FGD2, FGD3, FGD4, FGD5, FGD5-AS1, FGD6, FGF1, FGF10, FGF11, FGF12, FGF13,
FGF13-AS1, FGF14, FGF17, FGF18, FGF19, FGF2, FGF20, FGF22, FGF23, FGF5, FGF9, FGFBP2, FGFBP3, FGFR1, FGFR1OP2, FGFR2, FGFR3, FGFR3P6, FGFR4, FGFRL1, FGG, FGGY, FGL1, FGR, FH,
FHAD1, FHDC1, FHIP1A, FHIP1A-DT, FHIP1B, FHIP2B, FHIT, FHL1, FHL1P1, FHL2, FHL3, FHOD1, FHOD3, FIBCD1, FIBIN, FIBP, FICD, FIG4, FIGN, FIGNL1, FIGNL2-DT, FILIP1L, FIP1L1, FIRRE, FIRRM,
FIS1, FITM1, FITM2, FIZ1, FJX1, FKBP10, FKBP11, FKBP14, FKBP15, FKBP1A, FKBP1B, FKBP2, FKBP3, FKBP4, FKBP5, FKBP7, FKBP8, FKBP9, FKBPL, FKRP, FLACC1, FLAD1, FLCN, FLG, FLI1,
FLII, FLJ12825, FLJ13224, FLJ30679, FLJ33534, FLJ38576, FLJ40194, FLNA, FLNB, FLNC, FLNC-AS1, FLOT1, FLOT2, FLRT2, FLRT2-AS1, FLRT3, FLT3, FLT3LG, FLT4, FLVCR1, FLVCR1-DT, FLVCR2, FLVCR2-AS1, FLYWCH1, FLYWCH1-AS1,
FLYWCH2, FMC1, FMC1-LUC7L2, FMN1, FMN2, FMNL1, FMNL2, FMNL3, FMO1, FMO4, FMO5, FMR1, FMR1-AS1, FN1, FN3K, FN3KRP, FNBP1, FNBP1L, FNBP4, FNDC1, FNDC1-AS1, FNDC10, FNDC11, FNDC3A, FNDC3B,
FNDC4, FNDC5, FNIP1, FNIP2, FNTA, FNTB, FO704657.1, FOCAD, FOCAD-AS1, FOLR1, FOLR3P1, FOS, FOSB, FOSL1, FOSL2, FOXA1, FOXA2, FOXA3, FOXB2, FOXC1, FOXC2, FOXD1, FOXD3-AS1, FOXE3, FOXF1,
FOXF2, FOXG1, FOXI1, FOXJ1, FOXJ2, FOXJ3, FOXK1, FOXK2, FOXL1, FOXL2NB, FOXM1, FOXN2, FOXN3, FOXN3-AS1, FOXN4, FOXO1, FOXO1B, FOXO3, FOXO4, FOXP1, FOXP2, FOXP4, FOXP4-AS1, FOXQ1, FOXRED1,
FOXRED2, FOXS1, FP565171.1, FPGS, FPGT, FPGT-TNNI3K, FPR1, FRAS1, FRAT1, FRAT2, FREM2, FRG1, FRG1-DT, FRG1BP, FRG1HP, FRK, FRMD1, FRMD3, FRMD3-AS1, FRMD4A, FRMD4B, FRMD5, FRMD6, FRMD6-AS1, FRMD8,
FRMPD1, FRRS1, FRS2, FRS3, FRY, FRYL, FRZB, FSAF1, FSCN1, FSCN2, FSD1, FSD1L, FSIP2, FST, FSTL1, FSTL3, FSTL4, FSTL5, FTCD, FTCDNL1, FTH1, FTH1P2, FTL, FTLP18, FTO,
FTSJ1, FTSJ3, FTX, FUBP1, FUBP3, FUCA1, FUCA2, FUNDC1, FUNDC2, FUOM, FURIN, FUS, FUT1, FUT2, FUT3, FUT4, FUT5, FUT6, FUT8, FUZ, FXN, FXR1, FXR2, FXYD1, FXYD5,
FXYD6, FXYD6-FXYD2, FXYD7, FYB2, FYCO1, FYN, FYRD1, FYTTD1, FZD1, FZD10, FZD10-AS1, FZD2, FZD3, FZD4, FZD4-DT, FZD5, FZD6, FZD7, FZD8, FZD9, FZR1, G0S2, G2E3, G3BP1, G3BP2,
G6PC2, G6PC3, G6PD, GAA, GAB1, GAB2, GABARAP, GABARAPL1, GABARAPL2, GABBR1, GABBR2, GABPA, GABPB1, GABPB2, GABRA1, GABRA2, GABRA6, GABRB2, GABRB3, GABRD, GABRE, GABRG3, GABRP, GABRQ, GABRR1,
GAD1, GAD2, GADD45A, GADD45B, GADD45GIP1, GADL1, GAL3ST1, GAL3ST3, GAL3ST4, GALE, GALK1, GALK2, GALM, GALNS, GALNT10, GALNT11, GALNT12, GALNT13, GALNT14, GALNT16, GALNT18, GALNT18-AS1, GALNT2, GALNT3, GALNT4,
GALNT7, GALNT7-DT, GALNT8, GALNT9, GALNTL5, GALNTL6, GALP, GALR2, GALR3, GALT, GAMT, GAN, GANAB, GANC, GAPDH, GAPDHP50, GAPDHP52, GAPDHS, GAPT, GAR1, GAR1-DT, GAREM1, GAREM2, GARIN2, GARIN5A,
GARIN6, GARNL3, GARRE1, GARS1, GART, GAS1, GAS1RR, GAS2, GAS2L1, GAS2L2, GAS2L3, GAS5, GAS6, GAS6-DT, GAS7, GASK1A, GAST, GATA1, GATA2, GATA3, GATA3-AS1, GATA4, GATAD2A, GATAD2B, GATB,
GATC, GATD1, GATD1-DT, GATD3, GAU1, GBA1, GBA1LP, GBA2, GBF1, GBGT1, GBP4, GBP5, GBX1, GBX2, GBX2-AS1, GC, GCA, GCAT, GCAWKR, GCC1, GCC2, GCC2-AS1, GCDH, GCFC2, GCGR,
GCHFR, GCK, GCKR, GCLC, GCLM, GCN1, GCNA, GCNT1, GCNT2, GCNT3, GCOM1, GCSH, GCSIR, GDAP1, GDAP1L1, GDAP2, GDE1, GDF11, GDF15, GDF5, GDF6, GDF9, GDI1, GDI2, GDNF,
GDPD1, GDPD2, GDPD5, GDPGP1, GEM, GEMIN2, GEMIN4, GEMIN5, GEMIN6, GEMIN8, GEN1, GET1, GET3, GET4, GFAP, GFER, GFI1, GFI1B, GFM1, GFM2, GFOD1, GFOD2, GFOD3P, GFPT1, GFPT2,
GFRA1, GFRA2, GFRA3, GFRA4, GFUS, GFY, GGA1, GGA2, GGA3, GGACT, GGCT, GGCTP1, GGCX, GGH, GGN, GGNBP2, GGPS1, GGT1, GGT5, GGT6, GGT7, GGTA1, GH2, GHDC, GHET1,
GHITM, GHR, GHRHR, GHRL, GHRLOS, GID4, GID8, GIGYF2, GIHCG, GIN1, GINM1, GINS1, GINS2, GINS4, GIPC1, GIPC2, GIPR, GIRGL, GIT1, GIT2, GJA1, GJA3, GJA4, GJA5, GJB1,
GJB2, GJB3, GJB4, GJB7, GJC1, GJC2, GK, GK5, GLA, GLB1, GLB1L, GLB1L2, GLB1L3, GLCCI1, GLCE, GLDC, GLE1, GLG1, GLI1, GLI2, GLI3, GLI4, GLIPR1L1, GLIPR1L2, GLIPR2,
GLIS1, GLIS2, GLIS2-AS1, GLIS3, GLMN, GLMP, GLO1, GLOD4, GLOD5, GLP1R, GLP2R, GLRA1, GLRA3, GLRB, GLRX, GLRX2, GLRX3, GLRX5, GLS, GLS2, GLT8D1, GLT8D2, GLTC1, GLTP, GLTPD2,
GLUD1, GLUD1P3, GLUD2, GLUL, GLYATL1, GLYATL1-AS1, GLYCTK, GLYR1, GM2A, GMCL1, GMDS, GMDS-DT, GMEB1, GMEB2, GMFB, GMFG, GMIP, GMNC, GMNN, GMPPA, GMPPB, GMPR, GMPR2, GMPS, GMPSP1,
GNA11, GNA12, GNA13, GNA14, GNA14-AS1, GNA15, GNAI1, GNAI2, GNAI3, GNAL, GNAO1, GNAO1-DT, GNAQ, GNAS, GNAS-AS1, GNAT1, GNAT2, GNAZ, GNB1, GNB1-DT, GNB1L, GNB2, GNB3, GNB5, GNE,
GNG11, GNG12-AS1, GNG2, GNG3, GNG4, GNG5, GNG7, GNGT2, GNL1, GNL2, GNL3, GNL3L, GNLY, GNMT, GNPAT, GNPDA1, GNPNAT1, GNPTAB, GNPTG, GNRHR2, GNS, GOLGA1, GOLGA2, GOLGA2P11, GOLGA2P9,
GOLGA3, GOLGA4, GOLGA4-AS1, GOLGA5, GOLGA6L2, GOLGA6L7, GOLGA6L9, GOLGA7, GOLGA7B, GOLGA7B-DT, GOLGA8A, GOLGA8B, GOLGB1, GOLIM4, GOLM1, GOLM2, GOLPH3L, GOLT1A, GOLT1B, GON4L, GON7, GOPC, GORAB, GORAB-AS1, GORASP1,
GOSR1, GOSR2, GOT1, GOT1-DT, GOT2, GP2, GPAA1, GPALPP1, GPANK1, GPAT3, GPAT4, GPATCH1, GPATCH11, GPATCH2, GPATCH2L, GPATCH3, GPATCH8, GPBAR1, GPBP1, GPBP1L1, GPC1, GPC1-AS1, GPC2, GPC3, GPC5,
GPC5-AS1, GPCPD1, GPD1, GPD1L, GPD2, GPER1, GPHA2, GPHN, GPHRA, GPHRB, GPI, GPKOW, GPLD1, GPM6A, GPN1, GPN2, GPN3, GPR107, GPR108, GPR12, GPR132, GPR137, GPR137C, GPR139, GPR143,
GPR146, GPR149, GPR153, GPR155, GPR157, GPR160, GPR161, GPR162, GPR17, GPR173, GPR176, GPR176-DT, GPR18, GPR180, GPR19, GPR199P, GPR20, GPR21, GPR25, GPR3, GPR35, GPR39, GPR50-AS1, GPR6, GPR61,
GPR62, GPR63, GPR75, GPR75-ASB3, GPR78, GPR83, GPR85, GPR89P, GPRACR, GPRASP2, GPRC5A, GPRC5B, GPRC5C, GPRIN1, GPRIN2, GPS1, GPS2, GPSM1, GPSM2, GPSM3, GPT, GPT2, GPX1, GPX2, GPX3,
GPX4, GPX8, GRAMD1A, GRAMD1B, GRAMD1C, GRAMD2A, GRAMD2B, GRAMD4, GRAP2, GRASLND, GRB10, GRB14, GRB2, GRB7, GREB1, GREB1L, GREP1, GRHL1, GRHL3, GRHPR, GRIA2, GRIA3, GRID1, GRID2, GRID2IP,
GRIFIN, GRIK4, GRIK5, GRIN1, GRIN2A, GRIN2B, GRIN2C, GRIN2D, GRIN3A, GRINA, GRIP1, GRIP2, GRIPAP1, GRK2, GRK3, GRK3-AS1, GRK4, GRK5, GRK6, GRM1, GRM2, GRM3, GRM4, GRM6, GRM7,
GRM8, GRN, GRP, GRPEL1, GRPEL2, GRSF1, GRTP1, GRWD1, GS1-24F4.2, GSAP, GSC, GSDMA, GSDMD, GSDME, GSE1, GSE1-AS1, GSEC, GSG1L, GSG1L2, GSK3A, GSK3B, GSK3B-DT, GSKIP, GSN, GSPT1,
GSR, GSS, GSTA2, GSTA3, GSTA4, GSTA9P, GSTCD, GSTK1, GSTM2, GSTM3, GSTM4, GSTO1, GSTP1, GSTZ1, GSX1, GSX2, GTF2A1, GTF2A1-AS1, GTF2A2, GTF2B, GTF2E1, GTF2E2, GTF2F1, GTF2F2, GTF2H1,
GTF2H2C, GTF2H3, GTF2H4, GTF2H5, GTF2I, GTF2IP12, GTF2IP4, GTF2IRD1, GTF2IRD1P1, GTF2IRD2B, GTF3A, GTF3C1, GTF3C2, GTF3C2-AS2, GTF3C3, GTF3C4, GTF3C5, GTF3C6, GTPBP1, GTPBP2, GTPBP3, GTPBP4, GTPBP6, GTPBP8, GTSE1-DT,
GUCA1B, GUCA2A, GUCD1, GUCY1A2, GUCY1B1, GUK1, GULP1, GUSB, GUSBP1, GUSBP11, GUSBP2, GUSBP5, GVQW3, GXYLT1, GXYLT2, GYG1, GYG2, GYPC, GYS1, GZF1, H1-0, H1-10, H1-2, H1-4, H1-9P,
H2AC11, H2AC12, H2AC13, H2AC15, H2AC17, H2AC20, H2AC21, H2AC7, H2AX, H2AZ1, H2AZ2, H2AZ2-DT, H2BC11, H2BC12, H2BC13, H2BC17, H2BC21, H2BC5, H2BC6, H2BC7, H2BC8, H3-3A, H3-3B, H3C12, H3P41,
H4C1, H4C11, H4C12, H4C16, H4C2, H4C3, H4C4, H4C6, H4C8, H6PD, HAAO, HABP4, HACD1, HACD2, HACD3, HACE1, HACL1, HACL2, HADH, HADHA, HADHB, HAGH, HAGHL, HAGLR, HAL,
HAMP, HAND1, HAND2, HAND2-AS1, HAP1, HAPLN1, HAPLN2, HAPLN4, HAPSTR1, HAPSTR2, HARBI1, HARS1, HARS2, HAS1, HAS2, HAS2-AS1, HAS3, HASPIN, HAT1, HAUS1, HAUS2, HAUS3, HAUS4, HAUS5, HAUS5-DT,
HAUS6, HAUS7, HAUS8, HAVCR1, HAVCR2, HAX1, HBEGF, HBM, HBP1, HBS1L, HBZP1, HCAR3, HCCS, HCCS-DT, HCFC1, HCFC1-AS1, HCFC1R1, HCFC2, HCG11, HCG15, HCG18, HCG20, HCG22, HCG25, HCG27,
HCG9, HCLS1, HCN1, HCN2, HCN3, HCP5, HCRT, HCRTR1, HCST, HDAC1, HDAC10, HDAC11, HDAC11-AS1, HDAC2, HDAC3, HDAC4, HDAC4-AS1, HDAC5, HDAC6, HDAC7, HDAC8, HDC, HDDC2, HDDC3, HDGF,
HDGFL2, HDGFL3, HDHD2, HDHD3, HDHD5-AS1, HDIP1, HDLBP, HEATR1, HEATR3, HEATR5A, HEATR5A-DT, HEATR6, HEBP1, HEBP2, HECA, HECTD1, HECTD2, HECTD3, HECTD4, HECW1, HECW2, HEG1, HELB, HELLS, HELQ,
HELT, HELZ, HELZ2, HEMK1, HERC1, HERC3, HERC4, HERC5, HERPUD1, HERPUD2, HERPUD2-AS1, HES1, HES2, HES4, HES6, HEXA, HEXA-AS1, HEXB, HEXD, HEXIM1, HEXIM2, HEXIM2-AS2, HEY1, HEY2, HEY2-AS1,
HFE, HFM1, HGFAC, HGH1, HGS, HGSNAT, HHAT, HHATL, HHATL-AS1, HHEX, HHIP, HHIP-AS1, HHIPL1, HHIPL2, HIBADH, HIBCH, HIC2, HID1, HIF1A, HIF1A-AS3, HIF1AN, HIF3A, HIGD1A, HIGD2B, HIKESHI,
HIKESHIP2, HILPDA, HILPDA-AS1, HINFP, HINT1, HINT2, HIP1, HIP1R, HIPK1, HIPK1-AS1, HIPK2, HIPK3, HIPK4, HIRA, HIRIP3, HISLA, HIVEP1, HIVEP3, HJURP, HJV, HK1, HK2, HK2-DT, HK3, HKDC1,
HLA-B, HLA-C, HLA-DMA, HLA-DOA, HLA-DPB1, HLA-DRB5, HLA-E, HLA-F, HLA-F-AS1, HLA-G, HLA-H, HLA-J, HLA-K, HLA-L, HLA-V, HLCS, HLCS-AS1, HLF, HLMR1, HLTF, HLTF-AS1, HM13, HM13-AS1, HMBOX1, HMBS,
HMCES, HMCN1, HMCN2, HMG20A, HMG20B, HMGA1, HMGA2, HMGB1, HMGB1P7, HMGB2, HMGB3, HMGB3P22, HMGB3P29, HMGCL, HMGCLL1, HMGCR, HMGCS1, HMGCS2, HMGN1, HMGN2, HMGN2P26, HMGN3, HMGN3-AS1, HMGN4, HMGN5,
HMGXB3, HMGXB4, HMMR, HMOX1, HMOX2, HMSD, HMX2, HNF1A, HNF1A-AS1, HNF4A, HNF4A-AS1, HNF4G, HNMT, HNRNPA1, HNRNPA2B1, HNRNPA3, HNRNPA3P14, HNRNPAB, HNRNPC, HNRNPD, HNRNPDL, HNRNPF, HNRNPH1, HNRNPH2, HNRNPH3,
HNRNPK, HNRNPL, HNRNPLL, HNRNPM, HNRNPR, HNRNPU, HNRNPUL1, HNRNPUL2, HNRNPUL2-BSCL2, HOGA1, HOMER1, HOMER2, HOMER3, HOMEZ, HOOK1, HOOK2, HOOK3, HOPX, HORMAD2, HORMAD2-AS1, HOTAIR, HOTAIRM1, HOXA-AS3, HOXA1, HOXA10,
HOXA11-AS, HOXA2, HOXA3, HOXA4, HOXA5, HOXA7, HOXB-AS1, HOXB-AS3, HOXB1, HOXB2, HOXB3, HOXB5, HOXB6, HOXB7, HOXB8, HOXB9, HOXC-AS2, HOXC10, HOXC11, HOXC13, HOXC13-AS, HOXC4, HOXC5, HOXD1, HOXD11,
HOXD12, HOXD13, HOXD3, HOXD8, HP, HP1BP3, HPCA, HPCAL1, HPD, HPDL, HPF1, HPGD, HPN, HPR, HPRT1, HPS1, HPS3, HPS4, HPS5, HPS6, HPSE, HPX, HR, HRAS, HRC,
HRCT1, HRGP1, HRH2, HRH3, HRK, HROB, HS1BP3, HS1BP3-IT1, HS2ST1, HS3ST1, HS3ST2, HS3ST3A1, HS3ST3B1, HS3ST5, HS3ST6, HS6ST1, HS6ST3, hsa-mir-423, HSBP1, HSBP1L1, HSCB, HSD11B1, HSD11B1-AS1, HSD11B1L, HSD11B2,
HSD17B1, HSD17B1-AS1, HSD17B10, HSD17B11, HSD17B12, HSD17B14, HSD17B2, HSD17B3, HSD17B4, HSD17B6, HSD17B7, HSD17B7P2, HSD17B8, HSD3B7, HSD52, HSDL1, HSDL2, HSF1, HSF2, HSF2BP, HSF4, HSH2D, HSP90AA1, HSP90AB1, HSP90B1,
HSPA12A, HSPA12B, HSPA13, HSPA14, HSPA1A, HSPA1B, HSPA1L, HSPA2, HSPA2-AS1, HSPA4, HSPA5, HSPA6, HSPA8, HSPA9, HSPB1, HSPB6, HSPB7, HSPB8, HSPB9, HSPBAP1, HSPBP1, HSPD1, HSPE1, HSPE1-MOB4, HSPG2,
HSPH1, HTATIP2, HTATSF1, HTD2, HTR1B, HTR1E, HTR2A-AS1, HTR3A, HTR3C, HTR4, HTR5A, HTR6, HTR7, HTR7P1, HTRA1, HTRA2, HTRA3, HTRA4, HTT, HTT-AS, HUNK, HUS1, HUWE1, HVCN1, HYAL1,
HYAL2, HYAL3, HYCC1, HYCC2, HYDIN, HYI, HYI-AS1, HYKK, HYLS1, HYOU1, HYPK, IARS1, IARS2, IBA57, IBA57-DT, IBTK, ICA1, ICA1L, ICAM1, ICAM2, ICAM3, ICAM4, ICAM4-AS1, ICAM5, ICE1,
ICE2, ICMT, ICMT-DT, ID1, ID2, ID2-AS1, ID3, ID4, IDE, IDH1, IDH1-AS1, IDH2, IDH3A, IDH3B, IDH3G, IDI1, IDNK, IDO1, IDO2, IDS, IDUA, IER2, IER3, IER3IP1, IER5,
IER5L, IFFO1, IFFO2, IFI16, IFI27, IFI27L1, IFI27L2, IFI30, IFI35, IFI6, IFIT1B, IFITM2, IFITM3, IFITM5, IFNAR1, IFNAR2, IFNGR1, IFNLR1, IFRD1, IFRD2, IFT122, IFT140, IFT172, IFT20, IFT22,
IFT25, IFT27, IFT38, IFT43, IFT46, IFT52, IFT54, IFT56, IFT57, IFT74, IFT74-AS1, IFT80, IFT81, IFT88, IFTAP, IGDCC3, IGDCC4, IGF1, IGF1R, IGF2, IGF2BP1, IGF2BP2, IGF2BP3, IGF2R, IGFALS,
IGFBP1, IGFBP2, IGFBP3, IGFBP4, IGFBP6, IGFBPL1, IGFL4, IGFLR1, IGHA1, IGHD2-15, IGHD6-19, IGHMBP2, IGHV3-32, IGKC, IGKV6D-41, IGLL5, IGLV1-40, IGLV1-44, IGLV1-47, IGLV1-51, IGLV2-11, IGLV2-14, IGLV4-3, IGLV4-60, IGLV6-57,
IGLVI-68, IGLVI-70, IGLVIV-53, IGLVVII-41-1, IGSF1, IGSF11, IGSF21, IGSF23, IGSF3, IGSF8, IGSF9, IGSF9B, IK, IKBIP, IKBKE, IKBKG, IKZF1, IKZF2, IKZF3, IKZF4, IKZF5, IL10RA, IL10RB, IL11, IL11RA,
IL12A, IL12A-AS1, IL12B, IL12RB2, IL13, IL13RA1, IL15, IL15RA, IL16, IL17B, IL17D, IL17RA, IL17RB, IL17RC, IL17RD, IL17RE, IL18, IL18R1, IL1B, IL1R1, IL1RAP, IL1RAPL1, IL1RAPL2, IL1RN, IL20RA,
IL20RB, IL21R, IL23A, IL27, IL27RA, IL2RB, IL3, IL32, IL34, IL40, IL4I1, IL4R, IL5, IL5RA, IL6, IL6R, IL6ST, IL6ST-DT, IL9RP4, ILDR1, ILDR2, ILF2, ILF3, ILF3-DT, ILK,
ILKAP, ILRUN, ILRUN-AS1, IMMP1L, IMMP2L, IMMT, IMP4, IMPA1, IMPA2, IMPACT, IMPDH1, IMPDH2, INA, INAFM1, INAFM2, INAVA, INCA1, INCENP, INF2, ING1, ING2, ING2-DT, ING3, ING4, ING5,
INHA, INHBA, INHBB, INHBE, INIP, INKA1, INKA2, INKA2-AS1, INO80, INO80B, INO80B-WBP1, INO80C, INO80D, INO80E, INPP1, INPP4A, INPP4B, INPP5A, INPP5B, INPP5D, INPP5F, INPP5J, INPP5K, INPPL1, INS-IGF2,
INSIG1, INSIG1-DT, INSIG2, INSL6, INSM1, INSM2, INSR, INSRR, INSYN2A, INTS1, INTS10, INTS11, INTS12, INTS13, INTS14, INTS15, INTS2, INTS3, INTS4, INTS5, INTS6, INTS6-AS1, INTS6L-AS1, INTS7, INTS8,
INTS9, INTU, INVS, IP6K1, IP6K2, IPCEF1, IPMK, IPO11, IPO13, IPO4, IPO5, IPO7, IPO8, IPO9-AS1, IPPK, IQANK1, IQCB1, IQCC, IQCE, IQCF6, IQCH, IQCH-AS1, IQCK, IQCN, IQGAP1,
IQGAP2, IQGAP3, IQSEC1, IQSEC2, IQSEC3, IQSEC3P3, IQUB, IRAG1-AS1, IRAG2, IRAK1, IRAK1BP1, IRAK2, IRAK4, IREB2, IRF1, IRF2, IRF2-DT, IRF2BP1, IRF2BP2, IRF2BPL, IRF3, IRF6, IRF7, IRF8, IRF9,
IRGQ, IRS1, IRS2, IRS4, IRX3, IRX4, IRX5, IRX6, ISCA2, ISCU, ISG15, ISG20, ISG20L2, ISL1, ISL2, ISLR, ISLR2, ISLR2-AS1, ISM1, ISM2, ISOC1, ISOC2, IST1, ISX, ISYNA1,
ITCH, ITFG1, ITFG2, ITFG2-AS1, ITGA1, ITGA10, ITGA11, ITGA2, ITGA2-AS1, ITGA2B, ITGA3, ITGA4, ITGA5, ITGA6, ITGA7, ITGA8, ITGA9, ITGA9-AS1, ITGAD, ITGAE, ITGAL, ITGAM, ITGAV, ITGAX, ITGB1,
ITGB1-DT, ITGB1BP1, ITGB2, ITGB2-AS1, ITGB3, ITGB3BP, ITGB4, ITGB5, ITGB7, ITGB8, ITIH1, ITIH2, ITIH3, ITIH4, ITIH5, ITK, ITM2B, ITM2C, ITPA, ITPK1, ITPKA, ITPKB, ITPKC, ITPR1, ITPR1-DT,
ITPR2, ITPR3, ITPRID2, ITPRIP, ITPRIPL2, ITSN1, ITSN2, IVD, IVNS1ABP, IWS1, IZUMO1, IZUMO1R, IZUMO2, IZUMO4, JADE1, JADE2, JADE3, JAG1, JAG2, JAGN1, JAK1, JAK2, JAK3, JAKMIP1, JAKMIP2,
JAM3, JAML, JARID2, JARID2-AS1, JAZF1, JCAD, JDP2, JHY, JKAMP, JMJD1C, JMJD1C-AS1, JMJD4, JMJD6, JMJD7, JMJD7-PLA2G4B, JOSD1, JOSD2, JPH1, JPH2, JPH3, JPH4, JPT1, JPT2, JPX, JRK,
JRKL, JSRP1, JTB, JTB-DT, JUN, JUNB, JUND, JUP, KALRN, KANK1, KANK2, KANK3, KANK4, KANSL1, KANSL1-AS1, KANSL1L, KANSL2, KANSL3, KANTR, KARS1, KASH5, KAT14, KAT2A, KAT2B, KAT5,
KAT6A, KAT6B, KAT8, KATNA1, KATNAL1, KATNAL2, KATNB1, KATNBL1, KATNIP, KAZALD1, KAZALD1-DT, KAZN, KBTBD11, KBTBD11-AS1, KBTBD11-OT1, KBTBD12, KBTBD2, KBTBD3, KBTBD4, KBTBD6, KBTBD6-DT, KBTBD7, KBTBD8, KC877392.1, KCMF1,
KCNA1, KCNA2, KCNA3, KCNA4, KCNA5, KCNA6-AS1, KCNAB2, KCNB1, KCNB2, KCNC1, KCNC3, KCND2, KCND3, KCNE5, KCNF1, KCNG1, KCNG3, KCNH1, KCNH2, KCNH4, KCNH5, KCNH6, KCNH8, KCNIP1, KCNIP2,
KCNIP2-AS1, KCNIP3, KCNJ10, KCNJ11, KCNJ2, KCNJ3, KCNJ4, KCNJ5, KCNJ5-AS1, KCNJ6, KCNJ8, KCNK1, KCNK10, KCNK12, KCNK15, KCNK2, KCNK3, KCNK4, KCNK4-CATSPERZ, KCNK5, KCNK6, KCNMA1, KCNMA1-AS2, KCNMB4, KCNN3,
KCNN4, KCNQ1, KCNQ2, KCNQ3, KCNQ4, KCNQ5, KCNS2, KCNS3, KCNT1, KCNT2, KCNV1, KCP, KCTD1, KCTD10, KCTD11, KCTD12, KCTD13, KCTD14, KCTD15, KCTD16, KCTD17, KCTD18, KCTD19, KCTD2, KCTD20,
KCTD21, KCTD3, KCTD5, KCTD6, KCTD7, KCTD8, KCTD9, KDELR1, KDELR2, KDELR3, KDF1, KDM1A, KDM1B, KDM2A, KDM2B, KDM3A, KDM3B, KDM4A, KDM4B, KDM4C, KDM4D, KDM5A, KDM5B, KDM5C, KDM6A,
KDM6B, KDM7A, KDM7A-DT, KDM8, KDR, KDSR, KDSR-DT, KEAP1, KEL, KGD4, KHDC4, KHDRBS1, KHDRBS3, KHK, KHNYN, KHSRP, KHSRPP1, KIAA0040, KIAA0232, KIAA0319, KIAA0319L, KIAA0513, KIAA0586, KIAA0753, KIAA0930,
KIAA1143, KIAA1191, KIAA1217, KIAA1328, KIAA1549, KIAA1586, KIAA1614, KIAA1671, KIAA1671-AS1, KIAA1958, KIAA2012, KIAA2013, KICS2, KIDINS220, KIF11, KIF12, KIF13A, KIF13B, KIF14, KIF15, KIF16B, KIF17, KIF18A, KIF18B, KIF1A,
KIF1B, KIF1C, KIF20A, KIF20B, KIF21A, KIF21B, KIF22, KIF23, KIF23-AS1, KIF25, KIF26A, KIF26B-AS1, KIF27, KIF2A, KIF2C, KIF3A, KIF3B, KIF3C, KIF4A, KIF5A, KIF5B, KIF5C, KIF6, KIF7, KIF9,
KIFAP3, KIFBP, KIFC1, KIFC2, KIFC3, KILH, KIN, KIRREL1, KIRREL2, KIRREL3, KIRREL3-AS3, KISS1, KISS1R, KITLG, KIZ, KL, KLB, KLC1, KLC2, KLC3, KLC4, KLF10, KLF11, KLF13, KLF14,
KLF15, KLF16, KLF17, KLF2-DT, KLF3, KLF4, KLF5, KLF6, KLF7, KLF8, KLHDC1, KLHDC10, KLHDC2, KLHDC3, KLHDC4, KLHDC8A, KLHDC8B, KLHDC9, KLHL12, KLHL13, KLHL14, KLHL17, KLHL18, KLHL2, KLHL20,
KLHL21, KLHL22, KLHL24, KLHL25, KLHL26, KLHL27, KLHL28, KLHL30, KLHL31, KLHL32, KLHL36, KLHL40, KLHL42, KLHL5, KLHL6-AS1, KLHL7, KLHL8, KLHL9, KLK1, KLK10, KLK11, KLK12, KLK13, KLK2, KLK3,
KLK4, KLK5, KLK6, KLK8, KLK9, KLLN, KLRG1, KLRG2, KMT2A, KMT2B, KMT2C, KMT2D, KMT2E, KMT5A, KMT5B, KMT5C, KNCN, KNDC1, KNL1, KNOP1, KNSTRN, KNTC1, KPNA1, KPNA2, KPNA3,
KPNA4, KPNA5, KPNA6, KPNA7, KPNB1, KPNB1-DT, KPTN, KRABD2, KRABD3, KRABD4, KRABD5, KRAS, KRCC1, KREMEN1, KREMEN2, KRI1, KRIT1, KRR1, KRT13, KRT14, KRT15, KRT16, KRT18, KRT18P13, KRT18P15,
KRT18P59, KRT19, KRT2, KRT223P, KRT31, KRT42P, KRT5, KRT7, KRT72, KRT73, KRT73-AS1, KRT8, KRT80, KRT81, KRT86, KRT8P12, KRT8P41, KRTAP10-6, KRTAP12-1, KRTAP3-1, KRTAP5-14P, KRTAP5-2, KRTAP5-7, KRTAP5-8, KRTAP5-AS1,
KRTCAP2, KRTCAP3, KSR1, KSR2, KTN1, KTN1-AS1, KY, KYAT1, KYAT3, L1CAM, L1CAM-AS1, L1TD1, L2HGDH, L34079.2, L3HYPDH, L3MBTL1, L3MBTL2, L3MBTL3, L3MBTL4, LACC1, LACTB, LACTB2, LACTB2-AS1, LAD1, LAIR1,
LAMA1, LAMA2, LAMA3, LAMA4, LAMA5, LAMA5-AS1, LAMB1, LAMB2, LAMB3, LAMC1, LAMC2, LAMC3, LAMP1, LAMP2, LAMP3, LAMTOR1, LAMTOR2, LAMTOR3, LAMTOR4, LAMTOR5, LAMTOR5-AS1, LANCL1, LANCL2, LANCL3, LAP3,
LAPTM4A, LAPTM4B, LARGE1, LARGE1-AS1, LARGE2, LARP1, LARP1B, LARP4, LARP4B, LARP6, LARP7, LARS1, LARS2, LASP1, LAT, LAT2, LATS1, LATS2, LAYN, LBH, LBHD1, LBHD2, LBR, LBX1-AS1, LBX2,
LBX2-AS1, LCA5L, LCAT, LCE1E, LCE3A, LCIIAR, LCK, LCMT1, LCMT1-AS1, LCMT2, LCN10, LCN15, LCNL1, LCOR, LCORL, LCP1, LCTL, LDAF1, LDAH, LDB1, LDB2, LDB3, LDHA, LDHB, LDHC,
LDHD, LDLR, LDLRAD1, LDLRAD3, LDLRAD4, LDLRAD4-AS3, LDLRAP1, LDOC1, LEAP2, LEF1, LEF1-AS1, LEFTY1, LEFTY2, LEKR1, LEMD1, LEMD1-DT, LEMD2, LEMD3, LENG1, LENG8, LENG8-AS1, LENG9, LEO1, LEP, LEPR,
LEPROT, LETM1, LETM2, LETMD1, LETR1, LFNG, LGALS1, LGALS2, LGALS3, LGALS3BP, LGALS8, LGALS9, LGALSL, LGI1, LGI2, LGI3, LGI4, LGMN, LGR4, LGR4-AS1, LGR5, LGR6, LHCGR, LHFPL2, LHFPL5,
LHFPL6, LHFPL7, LHPP, LHX2, LHX3, LHX6, LHX8, LHX9, LIAS, LIF, LIF-AS1, LIF-AS2, LIFR, LIG1, LIG3, LIG4, LILRA5, LILRB4, LIM2, LIMA1, LIMCH1, LIMD1, LIMD2, LIME1, LIMK1
